# phosphatidylinositol bisphosphate binding

Organism: Xenopus laevis
Source: Gene Ontology annotations
Aspect: molecular function
Evidence codes: IEA electronic annotation

Binding to phosphatidylinositol bisphosphate.

Genes annotated directly: enables, IEA (5):
adap2.L adap1.L adap1.S adap2.S adap1l.L

Further genes annotated to more specific terms (9):
- amer2.S (APC membrane recruitment protein 2 S homeolog)
- clvs1.L (clavesin 1 L homeolog)
- exoc7.L (exocyst complex component 7 L homeolog)
- kcnq1.L (potassium channel, voltage gated KQT-like subfamily Q, member 1 L homeolog)
- rag2.S (recombination activating gene 2 S homeolog)
- snx14.L (sorting nexin 14 L homeolog)
- wdr45b.S (WD repeat domain 45B S homeolog)
- wipi1.S (WD repeat domain, phosphoinositide interacting 1 S homeolog)
- wipi2.L (WD repeat domain, phosphoinositide interacting 2 L homeolog)

Identifier: GO:1902936
Parent terms: is a anion binding
Child terms with annotated genes: phosphatidylinositol-4,5-bisphosphate binding (4); phosphatidylinositol-3,4-bisphosphate binding (1); phosphatidylinositol-3,5-bisphosphate binding (6)
